Organism: Homo sapiens
Source: miEAA, NPInter mature

microRNAs (1):
hsa-miR-106a-3p

microRNA set: AC156455.1
